Organism: Homo sapiens
Source: Gene Ontology annotations
Aspect: biological process
Evidence codes: IBA biological aspect of ancestor; IDA direct assay; IEA electronic annotation; IMP mutant phenotype; ISS sequence or structural similarity; TAS traceable author statement

Genes annotated directly (13):
- AQP1 (aquaporin 1 (Colton blood group)): involved in, IMP PMID:11922632
- ARHGEF2 (Rho/Rac guanine nucleotide exchange factor 2): involved in, ISS
- EPO (erythropoietin): involved in, IDA (occurs in erythrocyte) PMID:14569084
- ERRFI1 (ERBB receptor feedback inhibitor 1): involved in, IEA
- NFAT5 (nuclear factor of activated T cells 5): involved in, TAS PMID:10051678
- NINJ1 (ninjurin 1): involved in, ISS
- OXSR1 (oxidative stress responsive kinase 1): involved in, IDA PMID:36318922; IBA; IEA
- RCSD1 (RCSD domain containing 1): involved in, IDA PMID:15850461
- SLC2A1 (solute carrier family 2 member 1): involved in, IEA
- STK39 (serine/threonine kinase 39): involved in, IDA PMID:36318922; IBA; IEA
- WNK1 (WNK lysine deficient protein kinase 1): involved in, IDA PMID:15883153; IDA PMID:17190791; IDA PMID:34289367; IDA PMID:36318922
- WNK3 (WNK lysine deficient protein kinase 3): involved in, IDA PMID:36318922
- YBX3 (Y-box binding protein 3): involved in, IMP (occurs in intestinal epithelial cell; occurs in corneal epithelial cell) PMID:22711822

Further genes annotated to more specific terms (4):
XRCC6 FBP1 AKR1B1 FXYD2

GO term: cellular hyperosmotic response
Any process that results in a change in state or activity of a cell (in terms of movement, secretion, enzyme production, gene expression, etc.) as a result of detection of, or exposure to, a hyperosmotic environment, i.e. an environment with a higher concentration of solutes than the organism or cell.
Identifier: GO:0071474
Synonyms: cellular HOG response; cellular hypertonic response; cellular response to hypertonicity
Parent terms: is a hyperosmotic response; is a cellular response to osmotic stress
Child terms with annotated genes: cellular hyperosmotic salinity response (4)
